TCF12 SKNSH HG19
Homo sapiens, ChEA3, ENCODE ChIP-seq library

Content: genes bound by the factor in one ENCODE ChIP-seq experiment

Putative targets (747):
ABCA6, ABHD17B, ABHD2, ABHD8, ABLIM1, ACOT11, ACP3, ADAM9, ADAMTS12, ADAMTS14, ADAMTS6, ADAMTSL1, ADAMTSL2, ADGRG6, ADORA3, AGPAT4-IT1, AHNAK, AIG1, AIM2, AKT3, AMOTL2, ANGPTL4, ANKRD1, ANKRD2, ANTXR2,
ANXA1, ANXA2, AP3M2, APOL6, APOLD1, AQP5, ARHGAP23, ARHGDIB, ARHGEF40, ARHGEF7, ARID5B, ARL6IP5, ARSJ, ART4, ASAP1, ASB5, ASPH, ASPN, ATL2, ATXN1, B3GNT4, BCAR1, BCAT1, BCL10, BCL9,
BCL9L, BDKRB1, BFSP1, BHLHE40, BHLHE41, BHMT2, BIRC2, BIVM-ERCC5, BNC1, BNC2, BRD7P3, BTBD19, BTG2, C1QTNF6, CA12, CALD1, CAPN2, CARMN, CASD1, CASP4, CAV1, CAV2, CAVIN2, CCDC121, CCDC159,
CCDC197, CCDC63, CCDC80, CCL2, CCL26, CCN1, CCN2, CD63, CDC42EP4, CDC42EP5, CDC42SE1, CDH18, CDK6, CDKN1A, CDRT4, CEBPB, CEP85L, CHD9, CHI3L2, CHIC2, CIITA, CKS1B, CLCF1, CLDN12, CLIP4,
CLMP, CLRN1, CLRN1-AS1, CLU, CLVS1, CNBP, CNN2, COL10A1, COL19A1, COL1A1, COL1A2, COL3A1, COL5A1, COL7A1, COLEC12, COMT, COPS6, COQ8B, CORT, COTL1, CPA4, CRYBG1, CRYGC, CSRNP1, CSRNP3,
CSRP3, CTHRC1, CTSS, CTTNBP2NL, CXCL8, DAB2, DAB2IP, DACT1, DAND5, DAPK3, DAW1, DCN, DDAH1, DDR2, DDX60L, DENND1A, DENND3, DENND5B, DGKB, DGKH, DHRS3, DIRC1, DIS3L, DLC1, DLGAP1-AS1,
DMGDH, DNAJB1, DNAJB2, DNAJB4, DNAJB8, DNAJC9, DNM3OS, DPP4, DPT, DSCR9, DST, DUSP2, DUSP5, DUSP6, DYNLT1, DYNLT4, DYTN, EDN2, EFHB, EFNB3, EGOT, EIF2AK4, EIF4E, ELK3, EMILIN1,
EMP1, EMP3, ENDOG, ERCC1, ERRFI1, ETFDH, EWSAT1, EXT1, FAM133A, FAM184A, FAM86DP, FAM86EP, FAM9C, FAP, FARP1, FBLIM1, FBLN5, FER1L6-AS1, FGGY, FHL2, FIBIN, FIGN, FLNC, FLRT2, FMN1,
FOSL2, FRMD5, FRMD6-AS1, FSCN1, FURIN, GABARAPL2, GABRR2, GADD45A, GATA3, GBP2, GBP4, GDPD4, GFAP, GFRA3, GLG1, GLIPR1L2, GLS, GLT8D2, GMDS, GNRH1, GPCPD1, GPN1, GPNMB, GPR22, GPR39,
GPR45, GPR87, GPSM1, GPX4, GRK5, H1-2, H2AC4, H2AC6, H2BC4, H3C11, H3C2, H4C13, H4C3, H4C4, HAS2, HAS2-AS1, HCFC1R1, HHIPL2, HIF3A, HIVEP1, HNMT, HNRNPD, HRCT1, HRH1, HSD17B3,
HSPB3, HSPB6, HTR1D, HTR4, HTR7, IBTK, ID1, ID2, ID3, IFIT1, IFIT3, IFNGR2, IGF2BP3, IGFN1, IKBKG, IL11RA, IL23R, IL31RA, IL7R, IRF2BPL, IRF6, ITGA2, ITGA3, ITGAV, ITGB2,
ITGBL1, ITPKC, IVL, JADE1, JAG1, JKAMP, JMJD1C, JUN, KCNK2, KIAA2013, KLF6, KLHL4, KRT19, KRT33B, KRT7, KRT80, KRTAP2-4, KRTAP21-3, LAMB1, LAMB3, LAPTM5, LARP6, LASP1, LCMT1, LGALS1,
LINC00028, LINC00114, LINC00161, LINC00184, LINC00189, LINC00265, LINC00327, LINC00525, LINC00548, LINGO3, LMNA, LMO7, LNPEP, LOXL1, LOXL4, LPIN1, LRP4, LRRC15, LRRC2, LRRC28, LRRC3C, LRRFIP2, LRRN3, LTBP3, LUM,
LVRN, LY6K, LYPD1, LYPLAL1, LZTS2, MACF1, MACROD2-AS1, MAD2L2, MALAT1, MALT1, MAP2K3, MAP3K14, MAPK14, MAPRE2, MARCHF4, MAST2, MBNL1, MBNL1-AS1, MCC, MCM3, MDK, ME3, MED26, MELTF, MESTIT1,
METTL21C, MFAP2, MFAP4, MGP, MIAT, MICAL2, MIR1207, MIR1245A, MIR1245B, MIR125B1, MIR128-1, MIR1284, MIR1288, MIR1293, MIR155, MIR181A1, MIR181A2HG, MIR181B1, MIR181B2, MIR199A1, MIR199A2, MIR21, MIR2116, MIR218-2, MIR22,
MIR22HG, MIR23A, MIR23C, MIR24-2, MIR27A, MIR30A, MIR3117, MIR3148, MIR3165, MIR3170, MIR3193, MIR3200, MIR3654, MIR3660, MIR3668, MIR3926-1, MIR3926-2, MIR3936, MIR3973, MIR4280, MIR4282, MIR4289, MIR4308, MIR4322, MIR4439,
MIR4462, MIR4469, MIR4470, MIR4472-2, MIR4492, MIR4505, MIR4529, MIR4639, MIR4708, MIR4711, MIR4774, MIR4785, MIR4803, MIR548AD, MIR548J, MIR554, MIR563, MIR578, MIR583, MIR605, MIR610, MIR620, MIR623, MIR942, MLH3,
MLLT11, MMP2, MON2, MPP4, MPV17, MRC2, MREG, MRGPRF, MROCKI, MRPL34, MSANTD4, MT2A, MXRA8, MYH9, MYO1B, MYO3B, NAB1, NAP1L3, NCAM1, NCRUPAR, NEAT1, NECTIN3, NECTIN3-AS1, NEK6, NEK7,
NES, NEURL1, NFATC4, NIBAN2, NID2, NIPAL3, NIPSNAP2, NLRX1, NNMT, NOCT, NOP53, NPAS2, NR2F1, NR2F1-AS1, NRG2, NUDT7, NUMBL, NUP153, NYX, OASL, OGDH, OGG1, OLFML2A, OLFML3, OMD,
OR2F2, ORMDL3, OST4, P2RX6P, PAM, PAPPA, PCDH18, PCED1B, PCOLCE, PCOLCE2, PDCD1LG2, PDE3A, PDE7B, PDGFRA, PDGFRB, PDLIM4, PFN4, PHACTR2, PHF10, PHLDB1, PICALM, PIEZO1, PITPNC1, PKM, PLAC8,
PLAU, PLCD4, PLCXD2, PLCXD3, PLD1, PLEKHA2, PLEKHG4, PLPP3, PLXNB2, PNPLA3, POGLUT3, POLM, POLR2L, POPDC2, PPP1CA, PPP1CC, PRDM1, PRDM10, PRDM10-DT, PRDM11, PRECSIT, PRR7, PRRT4, PRRX1, PRSS23,
PTK2, PTPN13, PTPN14, PTPRG, PTPRH, PTPRVP, PXDN, PXK, RAB19, RAB30, RALA, RANGAP1, RARA, RASGRP3, RBMS3, RBPJ, RD3, RDH5, REXO2, RFLNA, RGMB, RHOJ, RIC1, RIN3, RIPK4,
RNASE7, RNF114, RNF122, RNF145, RNF150, RNU11, RNU4ATAC, ROBO4, RPA3, RPL17, RPS26P11, RRAD, RTL9, RTN4, RTP3, RUNX1, RUNX1T1, RUNX2, S100A10, S100A11, S100A2, S100A6, S1PR2, SALL4, SAMD4A,
SCARNA20, SCN8A, SCOC, SEC22B, SEMA3C, SERPINA3, SERPINA6, SERPINE1, SERPINF1, SERTAD4, SFTPB, SGCD, SGK3, SGSH, SH2D4B, SH2D5, SH2D7, SH3BP5L, SH3D19, SH3RF1, SHC1, SHD, SHISAL1, SHTN1, SIRT4,
SLC12A8, SLC22A8, SLC25A45, SLC26A11, SLC26A8, SLC2A2, SLC37A3, SLC39A10, SLC44A1, SLC45A4, SLC6A2, SLC7A11, SLFN12, SLFN5, SMAD7, SMYD1, SNAR-E, SNORD103A, SNORD103C, SNORD11, SNORD1A, SNORD1B, SNORD96B, SP110, SPARC,
SPATA12, SPATC1, SPIN4, SPP2, SPRED2, SPRY2, SPSB1, SPTY2D1, SRI, SRPX2, SSBP3, ST3GAL2, ST3GAL5, ST3GAL6, ST6GALNAC3, STAMBPL1, STON1, STON1-GTF2A1L, STRA6, STRN3, STX1A, SULT2B1, SUN1, SVEP1, SVOPL,
SYNC, SYNPO, SYTL3, TANC1, TANK, TBL1X, TCEANC, TENM2, TENT5B, TGFBI, TGFBR2, THOC6, TINAGL1, TIPE3, TLE3, TLR6, TM4SF4, TMEM100, TMEM105, TMEM119, TMEM158, TMEM184A, TMEM205, TMEM233, TMEM239,
TMEM51, TMIGD1, TMPRSS11D, TMT1A, TMX4, TNC, TNFAIP6, TNFRSF12A, TNFRSF19, TNFSF18, TNRC18, TPBG, TPM1, TRAF1, TRIB1, TRIB2, TRIM25, TRIM55, TRIM59, TSEN15, TSKU, TSLP, TSPAN18, TSPAN4, TTK,
TTLL7, TWF2, TXNRD1, TXNRD2, UBA3, UBALD2, UBC, UBQLN2, UBTF, UGT2B4, UPP1, UPP2, USP32, VASN, VCAM1, VCL, VEGFC, VEGFD, VIM, VIP, VIT, VOPP1, WDR74, WDR81, WWTR1,
XG, XGY2, XPNPEP2, XYLT1, ZBED2, ZBTB18, ZBTB25, ZBTB47, ZEB2, ZEB2-AS1, ZFP36L1, ZMYND11, ZMYND8, ZNF106, ZNF248, ZNF367, ZNF474, ZNF491, ZNF516, ZNF608, ZNF697, ZNF792
